Organism: Homo sapiens
Source: ChEA3 tissue library, lung
Content: genes co-expressed with the factor in samples of this tissue

Co-expressed genes (300):
CEP76, GMEB1, PNLIPP1, RAB6C, KCNN1, GRM6, PAICSP1, ACTA1, PAXIP1, EID2B, TMEM168, BHMT, QTRT2, CXXC5, PCDHB9, SPATA21, RP11-346I3.2, ZNF177, FOXH1, ACTG1P23, RPL26P19, BDNF, RP11-147I3.1, UBE2Q2P1, NKX6-2,
FAM197Y3, FAM197Y7, RP11-346C16.4, TLR10, ATP5F1AP2, AC063976.7, PUDP, HRK, FAM135A, DISP2, CNDP1, ASB18, GID4, HMGB1P39, ZRANB3, TREH, MIEF2, TOMM7, SYNJ2BP, SLC25A33, ZNF584, C2orf92, P2RY11, ZGRF1, PDHX,
CCDC27, ZNF2, RP11-12M9.4, RASSF9, YWHAQP5, NACA4P, SLC30A4, SEPTIN7P9, GATD1, AIRE, HCFC1R1, GRM1, CALN1, CTD-2179L22.1, MAP2K7, CHEK1, ACTR3C, ZNF764, PABPC1P11, PRELID2, PIPSL, DAPL1, CCDC38, RP11-153I24.5, MILR1,
CROCCP3, RPL30P15, MED31, RPL7P9, HAUS3, RP11-290O12.1, ZNF808, STKLD1, KIAA1958, SLC9B1, AC079753.4, TSC22D2, SAG, MTND2P12, IQANK1, MAP4K5, MAPDA, PCDHB13, CATSPERH, RPP30, RPS13P2, CNTD1, KICS2, SLC25A17, SCN3B,
NOL9, ZSCAN5A, MTND1P23, SYDE2, AS3MT, CFAP418, ABHD1, LDB3, EXPH5, CCNI2, AGO4, CMB9-22P13.1, TSPAN5, MSRB2, ZBTB8A, RHOXF2B, RP11-461G12.2, CEP41, OGG1, AGBL4, GPX7, LDHBP1, MYOZ3, ETFBKMT, MALSU1,
AC008686.1, RP11-58E21.1, RP11-52B19.10, RHBDL2, CDKL5, NMNAT1, RP5-1068B5.1, ZBTB8B, OR7E43P, RP11-416L21.1, RP11-486A14.1, PFKFB1, AMD1P4, RP11-15G8.1, RPS24P8, RP11-548H18.2, RP11-758N13.3, PPP5D1P, TADA2B, OR7E39P, RPS24P6, RNFT2, LLNLF-191E4.2, GPN2, IGHD2-8,
GS1-466O4.5, GARIN2, CLDN22, KCTD9P4, ZNF275, PRAF2, RP11-365F18.3, SLC7A13, VSNL1, RP11-863N1.4, IGLVI-42, PRMT8, ZNF568, C2orf69P4, ZNF90P1, ZNF180, USP9YP17, RP1-60G11.1, ZNF567, TSEN15P3, DHODH, FAM227B, RP11-485B17.12, RP11-736K12.1, ATAD5,
IGHVIII-67-3, IGKV3-34, DLGAP5P1, RAB9AP1, RAB9AP3, MGC2752, IGLVV-58, RP11-358N4.5, MTND3P8, IGLV3-31, IGLVIV-53, RP11-108F14.1, DOC2A, TRBV5-2, RP11-541G7.4, AP000457.2, ELOCP14, ELOCP7, RP11-109F19.1, RP11-25L5.2, RP11-567B20.1, RP11-244F12.1, HNRNPDLP3, RP11-110F24.1, HLA-DQB3,
RP11-373F14.1, IGLVIV-66-1, RP1-202I21.3, RP11-586K12.5, KCTD9P2, GNG5P1, CTD-2526L21.2, RP11-162D9.1, BPY2DP, TRIAP1P1, PNPLA4P1, SLC8B1, MTND1P1, LRRC49, RP11-401E14.3, NFS1, RP4-655C5.7, RP11-32B5.4, RP11-373F14.2, CTC-258N23.3, GNG5P5, RP11-17E15.1, RP11-160K17.1, AC009491.1, RP11-359P18.6,
TSPY16P, RP11-483E23.10, ELOCP4, KRTAP19-2, RP11-564H18.1, RP11-492L8.1, RP11-586K12.7, KRTAP9-10P, RP11-809F4.4, RP11-450H5.3, TSPY21P, ELOCP5, RP11-1437A8.7, RP11-23E10.7, RP11-338I24.1, RP11-441G8.1, FXYD6P3, ELOCP13, AC010086.5, USP9YP24, IGLVVII-41-1, RP11-483E23.12, RP11-536P16.11, IGHD2OR15-2A, IGHD2OR15-2B,
WI2-2221J1.1, RP11-1236K1.11, CH17-184J24.5, USP9YP22, AC005042.1, AC006499.9, AC008622.1, AC008641.1, AC011380.1, AC012363.1, AC015818.6, AC016734.1, AC018902.1, AC022210.1, AC026449.1, AC055866.1, AC063956.1, AC063956.2, AC069499.1, AC073130.2, AC104581.1, AC105009.1, AL049872.1, AL135842.1, AL138751.1,
AL158839.1, AL356135.1, AP001888.1, CH17-184J24.2, CH17-184J24.3, CH17-184J24.4, CH17-220P3.1, CH17-220P3.2, CH17-220P3.3, CR759815.1, CR847794.1, GU182354.3, GU182354.5, GU182358.3, IGHD1-1, IGHD1-14, IGHD1-20, IGHD1-26, IGHD1-7, IGHD1OR15-1A, IGHD1OR15-1B, IGHD2-21, IGHD4-11, IGHD4-17, IGHD4-23

Transcription factor: ZNF215 (zinc finger protein 215)
